Epithelial cell, Endometrium stroma, Endometrial Cancer
Homo sapiens, CellMarker 2.0

Cell Ontology: CL:0000066
Papers: bone formation marker. Modern pathology : an official journal of the United States and Canadian Academy 2021 (PMID 34103667)
Tissue: Endometrium stroma
Condition: Endometrial Cancer

Marker genes (6):
- RPE65 (retinoid isomerohydrolase RPE65): reported as p63; experiment (PMID 34103667)
- CK17: experiment (PMID 34103667)
- KRT7 (keratin 7): reported as CK7; experiment (PMID 34103667)
- PAX8 (paired box 8): experiment (PMID 34103667)
- KRT5 (keratin 5): reported as CK5; experiment (PMID 34103667)
- CK6: experiment (PMID 34103667)
